Organism: Homo sapiens
Source: Enrichr library Enrichr Users Contributed Lists 2020
Set type: gene lists contributed by users
Resource: https://maayanlab.cloud/Enrichr

Genes (77):
- GPBP1 (GC-rich promoter binding protein 1)
- NR3C1 (nuclear receptor subfamily 3 group C member 1)
- WAC (WW domain containing adaptor with coiled-coil)
- CDKN2A (cyclin dependent kinase inhibitor 2A)
- SON (SON DNA and RNA binding protein)
- HSD17B11 (hydroxysteroid 17-beta dehydrogenase 11)
- ZEB1 (zinc finger E-box binding homeobox 1)
- IKZF2 (IKAROS family zinc finger 2)
- CDK13 (cyclin dependent kinase 13)
- ETS1 (ETS proto-oncogene 1, transcription factor)
- MYH9 (myosin heavy chain 9)
- RPL5 (ribosomal protein L5)
- KREMEN1 (kringle containing transmembrane protein 1)
- IKZF3 (IKAROS family zinc finger 3)
- AGO2 (argonaute RISC catalytic component 2)
- RASGRP1 (RAS guanyl releasing protein 1)
- EEFSEC (eukaryotic elongation factor, selenocysteine-tRNA specific)
- RPAP2 (RNA polymerase II associated protein 2)
- SPATA13 (spermatogenesis associated 13)
- SUCLG1 (succinate-CoA ligase GDP/ADP-forming subunit alpha)
- TNFAIP8 (TNF alpha induced protein 8)
- RPL11 (ribosomal protein L11)
- KLF3 (KLF transcription factor 3)
- CELF2 (CUGBP Elav-like family member 2)
- HDAC7 (histone deacetylase 7)
- AKAP13 (A-kinase anchoring protein 13)
- MECOM (MDS1 and EVI1 complex locus)
- GFI1 (growth factor independent 1 transcriptional repressor)
- MLLT3 (MLLT3 super elongation complex subunit)
- STAT5A (signal transducer and activator of transcription 5A)
- AHI1 (Abelson helper integration site 1)
- PRDM16 (PR/SET domain 16)
- LIMS1 (LIM zinc finger domain containing 1)
- B3GNT2 (UDP-GlcNAc:betaGal beta-1,3-N-acetylglucosaminyltransferase 2)
- TCF12 (transcription factor 12)
- PTEN (phosphatase and tensin homolog)
- TNRC6B (trinucleotide repeat containing adaptor 6B)
- GATA3 (GATA binding protein 3)
- SP3 (Sp3 transcription factor)
- SLC16A4 (solute carrier family 16 member 4)
- IKZF1 (IKAROS family zinc finger 1)
- NRG4 (neuregulin 4)
- MYB (MYB proto-oncogene, transcription factor)
- RBM15 (RNA binding motif protein 15)
- TMEM131 (transmembrane protein 131)
- CHD2 (chromodomain helicase DNA binding protein 2)
- NOTCH1 (notch receptor 1)
- MAT2B (methionine adenosyltransferase 2 non-catalytic beta subunit)
- IFT57 (intraflagellar transport 57)
- RAPGEF2 (Rap guanine nucleotide exchange factor 2)
- CREBBP (CREB binding lysine acetyltransferase)
- NCOA3 (nuclear receptor coactivator 3)
- RAPGEF4 (Rap guanine nucleotide exchange factor 4)
- MBNL1 (muscleblind like splicing regulator 1)
- RAP1A (RAP1A, member of RAS oncogene family)
- CNR2 (cannabinoid receptor 2)
- MAP4K4 (mitogen-activated protein kinase kinase kinase kinase 4)
- BACH2 (BACH transcriptional regulator 2)
- ARPP21 (cAMP regulated phosphoprotein 21)
- ZCCHC9 (zinc finger CCHC-type containing 9)
- AP3S1 (adaptor related protein complex 3 subunit sigma 1)
- AKT2 (AKT serine/threonine kinase 2)
- G3BP1 (G3BP stress granule assembly factor 1)
- BCL11B (BCL11 transcription factor B)
- NF1 (neurofibromin 1)
- CUL3 (cullin 3)
- CELF1 (CUGBP Elav-like family member 1)
- MEF2C (myocyte enhancer factor 2C)
- TBL1XR1 (TBL1X/Y related 1)
- DNTT (DNA nucleotidylexotransferase)
- ARID2 (AT-rich interaction domain 2)
- SLC38A1 (solute carrier family 38 member 1)
- DONSON (DNA replication fork stabilization factor DONSON)
- CNOT2 (CCR4-NOT transcription complex subunit 2)
- LARP4B (La ribonucleoprotein 4B)
- MEIS1 (Meis homeobox 1)
- KDM6A (lysine demethylase 6A)

Gene list: transposon
